Organism: Xenopus laevis
Source: Xenbase phenotype annotations

Genes whose perturbation gives this phenotype (6):
- pard6b.L (par-6 family cell polarity regulator beta L homeolog): morpholino injection PMID:24204686
- dsp.S (desmoplakin S homeolog): morpholino injection PMID:30935896
- dsp.L (desmoplakin L homeolog): morpholino injection PMID:30935896
- pard6b.S (par-6 family cell polarity regulator beta S homeolog): morpholino injection PMID:24204686
- cdh3.L (cadherin 3 L homeolog): mRNA injection PMID:22328523
- cdh3.S (cadherin 3 S homeolog): mRNA injection PMID:22328523

Phenotype: abnormal epidermis outer layer morphology
Any unspecified morphological anomaly of the epidermis outer layer, such as, for example, abnormal shape or colour.
Identifier: XPO:0102312
Synonyms: abnormal morphology of epidermis outer layer
